# rheumatic heart disease

Organism: Danio rerio
Source: Alliance of Genome Resources disease annotations
Evidence codes: IEA electronic annotation

A heart valve disease that is characterized by repeated inflammation with fibrinous repair caused by an autoimmune reaction to Group A beta-hemolytic streptococci (GAS) that results in valvular damage. The cardinal anatomic changes of the valve include leaflet thickening, commissural fusion, and shortening and thickening of the tendinous cords.

Associated genes (32):
- zeb1b (zinc finger E-box binding homeobox 1b): marker via orthology, IEA based on Zeb1 (Rno)
- twist1b (twist family bHLH transcription factor 1b): marker via orthology, IEA based on Twist1 (Rno)
- mhc2d8.45b1 (major histocompatibility complex class II d8.45b1): implicated via orthology, IEA based on HLA-DRB1 (Hsa); IEA based on HLA-DQB1 (Hsa), HLA-DRB1 (Hsa)
- cd36 (CD36 molecule (CD36 blood group)): marker via orthology, IEA based on CD36 (Hsa)
- mhc2dcb (major histocompatibility complex class II DCB gene): implicated via orthology, IEA based on HLA-DRB1 (Hsa); IEA based on HLA-DQB1 (Hsa), HLA-DRB1 (Hsa)
- zgc:153993 (zgc:153993): marker via orthology, IEA based on Bax (Rno)
- socs1b (suppressor of cytokine signaling 1b): marker via orthology, IEA based on Socs1 (Rno)
- mhc2dgb (major histocompatibility complex class II DGB gene): implicated via orthology, IEA based on HLA-DRB1 (Hsa); IEA based on HLA-DQB1 (Hsa), HLA-DRB1 (Hsa)
- baxa (BCL2 associated X, apoptosis regulator a): marker via orthology, IEA based on Bax (Rno)
- il10 (interleukin 10): implicated via orthology, IEA based on IL10 (Hsa)
- inhbab (inhibin subunit beta Ab): marker via orthology, IEA based on Inhba (Rno)
- si:busm1-194e12.8 (si:busm1-194e12.8): implicated via orthology, IEA based on HLA-DQA1 (Hsa)
- snai1a (snail family zinc finger 1a): marker via orthology, IEA based on Snai1 (Rno)
- col1a1a (collagen, type I, alpha 1a): marker via orthology, IEA based on Col1a1 (Rno)
- col1a1b (collagen, type I, alpha 1b): marker via orthology, IEA based on Col1a1 (Rno)
- mhc2dab (major histocompatibility complex class II DAB gene): implicated via orthology, IEA based on HLA-DRB1 (Hsa); IEA based on HLA-DQB1 (Hsa), HLA-DRB1 (Hsa)
- inhbaa (inhibin subunit beta Aa): marker via orthology, IEA based on Inhba (Rno)
- igf1 (insulin like growth factor 1): marker via orthology, IEA based on IGF1 (Hsa)
- zeb2a (zinc finger E-box binding homeobox 2a): marker via orthology, IEA based on Zeb2 (Rno)
- socs1a (suppressor of cytokine signaling 1a): marker via orthology, IEA based on Socs1 (Rno)
- zgc:123107 (zgc:123107): implicated via orthology, IEA based on HLA-DQA1 (Hsa)
- lef1 (lymphoid enhancer binding factor 1): marker via orthology, IEA based on Lef1 (Rno)
- zeb2b (zinc finger E-box binding homeobox 2b): marker via orthology, IEA based on Zeb2 (Rno)
- mhc2daa (major histocompatibility complex class II DAA gene): implicated via orthology, IEA based on HLA-DQA1 (Hsa)
- acta2 (actin alpha 2, smooth muscle): marker via orthology, IEA based on Acta2 (Rno)
- gapdh (glyceraldehyde-3-phosphate dehydrogenase): marker via orthology, IEA based on Gapdh (Rno)
- mhc2dga (major histocompatibility complex class II DGA gene): implicated via orthology, IEA based on HLA-DQA1 (Hsa)
- mhc2dbb (major histocompatibility complex class II DBB gene): implicated via orthology, IEA based on HLA-DQB1 (Hsa), HLA-DRB1 (Hsa); IEA based on HLA-DRB1 (Hsa)
- snai1b (snail family zinc finger 1b): marker via orthology, IEA based on Snai1 (Rno)
- zgc:174904 (zgc:174904): marker via orthology, IEA based on CD209 (Hsa)
- mmp9 (matrix metallopeptidase 9): marker via orthology, IEA based on MMP9 (Hsa)
- cd209 (CD209 molecule): marker via orthology, IEA based on CD209 (Hsa)

Further genes annotated to more specific terms (6):
- gsna (gelsolin a)
- gsnb (gelsolin b)
- icam3 (intercellular adhesion molecule 3)
- sele (selectin E)
- vcam1a (vascular cell adhesion molecule 1a)
- vcam1b (vascular cell adhesion molecule 1b)

Identifier: DOID:0050827
Synonyms: Bouillaud's Disease; Bouillaud disease; Bouillauds Disease; rheumatic carditis; rheumatic heart diseases
Parent terms: is a rheumatic fever; is a heart valve disease
Child terms with annotated genes: rheumatic myocarditis (6)
